Organism: Homo sapiens
Source: Enrichr library DisGeNET
Set type: genes associated with a disease
Resource: https://www.disgenet.org

Genes (33):
- BRCA1 (BRCA1 DNA repair associated)
- CDX2 (caudal type homeobox 2)
- CXCL8 (C-X-C motif chemokine ligand 8)
- EGF (epidermal growth factor)
- EPHA2 (EPH receptor A2)
- EPS8 (EGFR pathway substrate 8, signaling adaptor)
- ERBB2 (erb-b2 receptor tyrosine kinase 2)
- ERBB4 (erb-b2 receptor tyrosine kinase 4)
- FUT4 (fucosyltransferase 4)
- GRB7 (growth factor receptor bound protein 7)
- GSN (gelsolin)
- HPSE (heparanase)
- IGFBP1 (insulin like growth factor binding protein 1)
- KRAS (KRas proto-oncogene, GTPase)
- KRT20 (keratin 20)
- LIAT1 (ligand of ATE1)
- MAP2K4 (mitogen-activated protein kinase kinase 4)
- MIA (MIA SH3 domain containing)
- MMP2 (matrix metallopeptidase 2)
- MMRN1 (multimerin 1)
- MSLN (mesothelin)
- MUC16 (mucin 16, cell surface associated)
- MUC4 (mucin 4, cell surface associated)
- PAK1 (p21 (RAC1) activated kinase 1)
- PLAU (plasminogen activator, urokinase)
- PSCA (prostate stem cell antigen)
- RAD51 (RAD51 recombinase)
- SERPINA1 (serpin family A member 1)
- SPARC (secreted protein acidic and cysteine rich)
- TJP1 (tight junction protein 1)
- TP53 (tumor protein p53)
- VEGFA (vascular endothelial growth factor A)
- WT1 (WT1 transcription factor)

Gene set: Secondary malignant neoplasm of pancreas
